Multiple Myeloma
Homo sapiens, Comparative Toxicogenomics Database

Identifier: MESH:D009101

Marker or mechanism genes (41):
- CBX7 (chromobox 7): PMID 23955597
- CRBN (cereblon): PMID 26186254
- PSORS1C2 (psoriasis susceptibility 1 candidate 2): PMID 23955597
- BNIP3 (BCL2 interacting protein 3): PMID 18172295
- FGFR3 (fibroblast growth factor receptor 3): PMID 21936542
- CCND1 (cyclin D1): PMID 23502783
- GSTT1 (glutathione S-transferase theta 1): PMID 16949155
- ULK4 (unc-51 like kinase 4): PMID 22120009
- SPARC (secreted protein acidic and cysteine rich): PMID 18172295
- PRAME (PRAME nuclear receptor transcriptional regulator): PMID 16179254
- TNFRSF13B (TNF receptor superfamily member 13B): PMID 23955597
- NUAK1 (NUAK family kinase 1): PMID 26873845
- IL6 (interleukin 6): PMID 12855565, 19330649, 8520508
- MIR19A (microRNA 19a): PMID 29687521
- MCL1 (MCL1 apoptosis regulator, BCL2 family member): PMID 12429644
- PARP1 (poly(ADP-ribose) polymerase 1): PMID 21917757
- SOD2 (superoxide dismutase 2): PMID 15908783
- IRF4 (interferon regulatory factor 4): PMID 18568025
- CCL2 (C-C motif chemokine ligand 2): PMID 16918137
- YTHDF1 (YTH N6-methyladenosine RNA binding protein F1): PMID 35038059
- MIR27A (microRNA 27a): PMID 35038059
- TNFSF8 (TNF superfamily member 8): PMID 9058727
- MIR92A1 (microRNA 92a-1): PMID 29687521
- CD86 (CD86 molecule): PMID 16611307
- METTL14 (methyltransferase 14, N6-adenosine-methyltransferase non-catalytic subunit): PMID 35038059
- MUC1 (mucin 1, cell surface associated): PMID 9949172
- PTHLH (parathyroid hormone like hormone): PMID 11054717
- BCL2L1 (BCL2 like 1): PMID 12429644
- EPHX1 (epoxide hydrolase 1): PMID 16949155
- METTL3 (methyltransferase 3, N6-adenosine-methyltransferase complex catalytic subunit): PMID 35038059
- HLA-A (major histocompatibility complex, class I, A): PMID 17283154
- YY1 (YY1 transcription factor): PMID 35038059
- CDKN2A (cyclin dependent kinase inhibitor 2A): PMID 16008847
- ALKBH5 (alkB homolog 5, RNA demethylase): PMID 35038059
- NQO1 (NAD(P)H quinone dehydrogenase 1): PMID 16949155
- PRMT5 (protein arginine methyltransferase 5): PMID 29158558
- BCL2 (BCL2 apoptosis regulator): PMID 12429644
- HSPB1 (heat shock protein family B (small) member 1): PMID 12855565
- HCP5 (HLA complex P5): PMID 34331612
- BTG1 (BTG anti-proliferation factor 1): PMID 16918137
- LIG4 (DNA ligase 4): OMIM 254500

Therapeutic target genes (3):
- CSF2 (colony stimulating factor 2): PMID 7540856, 8104070, 8555506
- CSF3 (colony stimulating factor 3): PMID 7534716, 7540856
- IFNA2 (interferon alpha 2): PMID 3597002, 8833401, 9234591
